Organism: Homo sapiens
Source: MSigDB 2026.2.Hs, BioCarta pathways

Members (17):
EGFR, GRB2, SPRY2, MAP2K1, MAPK3, PTPRB, SOS1, SPRY4, MAPK1, RAF1, SHC1, SPRY3, HRAS, CBL, EGF, SPRY1, RASA1

Gene list: BIOCARTA_SPRY_PATHWAY
Sprouty regulation of tyrosine kinase signals. Four different members of the Sprouty protein family block the cellular proliferation and differentiation induced by several different growth factors, including EGF and FGF. One mechanism by which Sprouty proteins inhibit signaling is through binding to Grb-2, a signaling intermediary between the tyrosine kinase growth factors and the Ras/map kinase pathway. Binding of Sprouty to Grb-2 prevents Grb-2 and Sos-1 from interacting with downstream signaling factors that activate Ras and map kinases, including Ras, Raf-1, Mek1, Erk1/2 and downstream transcription factors. The action of Sprouty as an inhibitor of this pathway requires Sprouty phosphorylation and membrane localization, at the site of the factors it interacts with. The inhibition of growth factor signaling by Sprouty is specific to the Ras pathway since the PI3 Kinase pathway responsible for cell survival signals from growth factor receptors is not inhibited by Sprouty. Tyrosine kinase activity of growth factor receptors is also not affected. The mechanism by which Sprouty inhibits Ras activation may be by blocking the nucleotide exchange activity of Sos. Sprouty expression is induced by growth factor receptor activation of Ras signaling, provided a self-regulatory feedback inhibition mechanism that regulates growth factor signaling through Ras. In addition to blocking the Ras pathway, Sprouty also induces protein tyrosine phosphatase 1B activity. Activation of PTP1B by Sprouty is responsible for the inhibition of cellular migration that Sprouty causes, but is not involved in regulation of cellular proliferation. While blocking receptor tyrosine kinase signaling, at least one member of the Sprouty family, Sprouty-2, also acts by one mechanism to stimulate EGF receptor signaling. Cbl targets the EGF receptor for tagging with ubiquitin and proteolytic destruction. Sprouty-2 binds to Cbl and blocks the ubiquitination and destruction of the EGF receptor, increasing EGF signaling.
